male reproductive system disease
Homo sapiens, Harmonizome dataset DISEASES Experimental Gene-Disease Association Evidence Scores

A reproductive system disease that affects male reproductive organs. (Human Disease Ontology, DOID_48)

Set type: disease
Association: gene-disease associations by integrating evidence from experimental studies
Measurement: genetic association by data aggregation from genome-wide association and other genetic association studies

Genes (10):
PLCH2, PRMT6, ROBO1, ALCAM, NXPH2, PDK1, PHACTR2, DCLK3, CRACR2A, F13B
